Gene set: Amyloidosis corneal
Species: Homo sapiens
Database: Enrichr library Rare Diseases AutoRIF ARCHS4 Predictions
Set type: genes associated with a disease
Resource: https://amp.pharm.mssm.edu/geneshot/

Genes (200):
ABHD2, ABR, ACTN1, ACTN4, ADIPOR2, AGPAT3, ALCAM, ALS2CL, ANKH, ANO6, ANXA11, APLP2, ARHGEF10L, ARHGEF11, ATP1A1, ATRN, BCL2L2, C1QC, C3, C4A, CAPN1, CAPN2, CAPNS1, CAST, CD59,
CD63, CD81, CD9, CDC42BPB, CEP170B, CHMP4B, CHPF2, CLCN7, CLDN1, CLTB, CMTM4, CNOT12, CPD, CPE, CRACDL, CTNNA1, CTNND1, CTSA, CTSB, CTSD, CTSZ, CUEDC1, CYFIP1, CYP27A1, DAB2IP,
DNAJB2, DNAJC5, DSP, EFR3A, ELL2, EPAS1, EPHX1, EPS8L2, ERF, F11R, FAM120A, FAM20C, FCGRT, FLII, FLNB, FOSL2, FXYD3, GAA, GAK, GAS2L1, GBA1, GLS, GLUD1, GNS, GPR107,
GRINA, GRN, H6PD, HDLBP, HEXB, IL13RA1, ILRUN, INF2, IRF6, ISY1-RAB43, ITGB5, ITPKC, KCTD12, KHNYN, KIAA1671, KIF13A, KIF1C, KIFC3, LAMB2, LAMP1, LAMP2, LASP1, LGALS3BP, LRP1, LRP10,
LRP11, MAN1A1, MAOB, MFSD6, MGAT1, MGAT4B, MINK1, MMP14, MOGS, MT-ND6, MTSS2, MVP, MYO1D, MYO1E, MYO5B, NACC2, NAGLU, NBL1, NDST1, NFE2L1, NIBAN2, NOMO1, NOMO2, NOP9, NPTN,
NUCB1, P4HB, PACSIN2, PC, PDXK, PERP, PI4K2A, PICALM, PLEKHM2, PLXNB2, PLXND1, PNPLA6, PPARD, PRNP, PROS1, PSAP, PXDC1, RAB11FIP5, RAB5B, RRBP1, RTKN, RXRA, S100A11, SCPEP1, SDC1,
SDC4, SDF4, SEC61A1, SERINC2, SGMS2, SH3PXD2A, SIRPA, SLC12A4, SLC38A10, SLC39A7, SLCO2B1, SNX33, SNX9, SORBS3, SORT1, SPRYD3, SPSB1, SPTBN1, SQSTM1, SRXN1, STEAP3, STOM, SUPT6H, SURF4, TAOK2,
TBC1D2, TBC1D2B, TBC1D8, TBC1D9B, TFE3, TGOLN2, TJP2, TMBIM1, TMEM127, TMEM176B, TMEM63B, TMT1A, TNFRSF21, TNS3, TOLLIP, TOM1, TP53INP2, TPCN1, TPRG1L, TRIM29, UPF1, WDR81, WFS1, ZDHHC5, ZSWIM8
